# DNA-templated DNA replication maintenance of fidelity

Organism: Homo sapiens
Source: Harmonizome dataset GO Biological Process Annotations 2023
Set type: biological process
Association: gene-biological process associations from curated gene annotations
Measurement: association by literature curation

A DNA metabolic process that prevents or corrects errors to ensure that DNA is replicated accurately. Errors can be corrected either by intrinsic DNA polymerase proofreading activity or via mismatch repair. (Gene Ontology, GO_0045005)

Genes (44):
SLFN11, FAM111A, ASF1A, THOC1, SMARCAL1, POLD1, PRIMPOL, RFWD3, PCNA, NUCKS1, CENPS, WRN, MCM9, EME2, RAD51, OOEP, FANCM, CENPX, TIMELESS, DDX11, ATRX, EME1, FBH1, KHDC3L, EXD2,
RTEL1, BOD1L1, MCM8, BLM, ZRANB3, ATR, MUS81, TIPIN, ALYREF, ETAA1, TRAIP, POLE, MMS22L, TONSL, SETMAR, DONSON, CDK9, CAMSAP3, GEN1

Link: http://amigo.geneontology.org/amigo/term/GO_0045005
